Aldo/keto reductase subgroup
Homo sapiens, Harmonizome dataset InterPro Predicted Protein Domain Annotations

Link: https://www.ebi.ac.uk/interpro/entry/IPR020471
Set type: protein domain
Association: protein-protein domain associations by sequence similarity to domain signatures
Measurement: association by computational motif search

Genes (10):
AKR1C1 AKR1C4 AKR1B15 AKR1B10 AKR1C2 AKR1D1 AKR1B1 AKR1A1 AKR1C3 AKR1E2
